# cellular response to amino acid stimulus

Organism: Candidozyma auris
Source: Gene Ontology annotations
Aspect: biological process
Evidence codes: IEA electronic annotation

Any process that results in a change in state or activity of a cell (in terms of movement, secretion, enzyme production, gene expression, etc.) as a result of an amino acid stimulus. An amino acid is a carboxylic acids containing one or more amino groups.

Genes annotated directly (1):
- B9J08_003344: acts upstream of or within, IEA

Identifier: GO:0071230
Synonyms: cellular response to amino acid
Parent terms: is a response to amino acid; is a cellular response to acid chemical
